Gene set: MP:0010955 abnormal respiratory electron transport chain
Species: Mus musculus
Database: Enrichr library MGI Mammalian Phenotype 2017
Set type: genes associated with a phenotype

Genes (28):
- Abcg2 (ATP binding cassette subfamily G member 2 (Junior blood group))
- Lepr (leptin receptor)
- Afg3l2 (AFG3-like AAA ATPase 2)
- Chdh (choline dehydrogenase)
- mt-Nd6 (NADH dehydrogenase 6, mitochondrial)
- C1qbp (complement component 1, q subcomponent binding protein)
- Rnaseh1 (ribonuclease H1)
- Uqcrfs1 (ubiquinol-cytochrome c reductase, Rieske iron-sulfur polypeptide 1)
- Esrrg (estrogen-related receptor gamma)
- Snca (synuclein, alpha)
- Sqstm1 (sequestosome 1)
- Casp9 (caspase 9)
- Sdhd (succinate dehydrogenase complex, subunit D, integral membrane protein)
- Them5 (thioesterase superfamily member 5)
- Surf1 (surfeit gene 1)
- Trp53inp1 (transformation related protein 53 inducible nuclear protein 1)
- Pink1 (PTEN induced putative kinase 1)
- Lep (leptin)
- Ndufs6 (NADH:ubiquinone oxidoreductase core subunit S6)
- Aifm1 (apoptosis-inducing factor, mitochondrion-associated 1)
- Polg2 (polymerase (DNA directed), gamma 2, accessory subunit)
- Sod2 (superoxide dismutase 2, mitochondrial)
- Ndufs4 (NADH:ubiquinone oxidoreductase core subunit S4)
- Cisd2 (CDGSH iron sulfur domain 2)
- Mmut (methylmalonyl-Coenzyme A mutase)
- Cdk5rap1 (CDK5 regulatory subunit associated protein 1)
- Cav1 (caveolin 1, caveolae protein)
- Tfb1m (transcription factor B1, mitochondrial)
